# regulation of tyrosine phosphorylation of stat5 protein

Organism: Homo sapiens
Source: Harmonizome dataset GO Biological Process Annotations
Set type: biological process
Association: gene-biological process associations from curated gene annotations
Measurement: association by literature curation

Any process that modulates the frequency, rate or extent of introducing a phosphate group to a tyrosine residue of a Stat5 protein. (Gene Ontology, GO_0042522)

Genes (19):
- CAV1 (caveolin 1)
- CSF2 (colony stimulating factor 2)
- EPO (erythropoietin)
- ERBB4 (erb-b2 receptor tyrosine kinase 4)
- GH1 (growth hormone 1)
- GHR (growth hormone receptor)
- IGF1 (insulin like growth factor 1)
- IL12B (interleukin 12B)
- IL2 (interleukin 2)
- IL23A (interleukin 23 subunit alpha)
- IL23R (interleukin 23 receptor)
- IL3 (interleukin 3)
- IL31RA (interleukin 31 receptor A)
- IL4 (interleukin 4)
- JAK2 (Janus kinase 2)
- KIT (KIT proto-oncogene, receptor tyrosine kinase)
- LCK (LCK proto-oncogene, Src family tyrosine kinase)
- NF2 (NF2, moesin-ezrin-radixin like (MERLIN) tumor suppressor)
- PTPN2 (protein tyrosine phosphatase non-receptor type 2)

Link: http://amigo.geneontology.org/amigo/term/GO:0042522
